Pathway: RHOT2 GTPase cycle
Species: Rattus norvegicus
Database: Reactome, Enrichment Map gene sets
Identifier: 10186931
Note: members projected from human orthologs

Genes (6):
- Rhot2 (ras homolog family member T2)
- Mfn1 (mitofusin 1)
- Myo19 (myosin XIX)
- Trak1 (trafficking kinesin protein 1)
- Mfn2 (mitofusin 2)
- Trak2 (trafficking kinesin protein 2)
